Organism: Danio rerio
Source: Alliance of Genome Resources disease annotations
Evidence codes: IEA electronic annotation

Associated genes (1):
- ostm1 (osteoclastogenesis associated transmembrane protein 1): implicated via orthology, IEA based on OSTM1 (Hsa), Ostm1 (Mmu)

Disease: autosomal recessive osteopetrosis 5
An osteopetrosis characterized by autosomal recessive inheritance that has material basis in mutation in the OSTM1 gene on chromosome 6q21.
Identifier: DOID:0110939
Synonyms: infantile malignant osteopetrosis 3; OPTB5; OSTM1-RELATED CONDITION
Parent terms: is a autosomal recessive disease; is a osteopetrosis
